x4tropic
Homo sapiens, Harmonizome dataset GeneRIF Biological Term Annotations

Set type: biological term
Association: gene-biological term associations from literature-supported statements describing functions of genes
Measurement: association by literature curation

Genes (7):
- CD4 (CD4 molecule)
- EZR (ezrin)
- CXCL12 (C-X-C motif chemokine ligand 12)
- CCR5 (C-C motif chemokine receptor 5)
- MSN (moesin)
- CXCR4 (C-X-C motif chemokine receptor 4)
- RDX (radixin)
